ZNF707 (zinc finger protein 707)
Homo sapiens, ChEA3 tissue library, upper GI

Content: genes co-expressed with the factor in samples of this tissue

Co-expressed genes (300):
CEACAM22P, GTF3C2, CPSF2, CNTNAP3B, LHX1, MARK2P10, GYG2P1, RPS4XP15, ACBD7, AP002962.1, BTBD1, ICE2P1, RPSAP6, OR4N2, KRT18P21, RPSAP17, KCNJ18, RP11-98D18.7, SAGE1, UGT3A1, FNDC7, RP11-415H23.4, RP11-640I15.2, RP11-1017G21.3, IGHV3-16,
OR10T1P, ZNF890P, CHRNA9, ZIC2, GNRHR2, RP11-173A8.2, SALL4P7, RP11-195C7.3, CTD-2119L1.1, SKA1, TTC31, PGK2, RP11-3K24.2, MTND6P7, NOCT, PAICSP3, RP11-295P9.2, ATP5MC1P3, C12orf56, NUP54, RP11-665C16.9, TOGARAM2, RP11-291C6.1, YY1P1, KRT18P39,
EEF1DP6, C2CD3, RP11-533K11.1, HNRNPLP2, POTEG, KRT18P35, DMGDH, RP11-366M4.6, CXorf58, FAM228B, KARS1P3, CLN3, OR2V1, RP11-388M20.7, PCMTD1P3, RP11-166J22.1, RP11-471L13.3, GSTA12P, RPS20P23, CHRNA6, RPL36AP45, BAK1P1, RP5-933K21.2, HMGN1P38, Z95704.3,
ASCL3, SLC9B1, FBXO6, ORAI2, RPL36AP55, RP11-169D4.3, PSG7, RP11-536C10.26, GRK1, AGGF1P10, GINS3, WNT10A, YES1P1, ALG11, PABPC1P5, PRDX4P1, PHB1P11, RP11-745I13.1, RP11-126M14.1, RP11-414C16.1, COL6A4P1, RP11-609L3.1, HAS3, RP11-369K17.2, ANKRD20A8P,
AC073264.10, GNAT3, LILRB4, AC010468.3, YBX1P6, IGHVII-30-43, PDCD5P1, RP11-273P3.1, SLC47A1, TRIM77, IL2, HMGN1P32, RP11-325K19.6, ATP5MC1P8, CUX2P1, RP11-108K3.5, TOB2P1, RP11-374M1.9, MRPS23, RP11-295H24.3, CFAP54, SLC35E3, OR5AK4P, RP11-543F8.3, HMGN2P3,
AC140725.7, PRAMEF11, SPINT3, CRIPTOP4, DOK7, RPS10P2, HSPE1P19, FCAR, SLC4A1AP, HSPD1P11, RP11-632K20.7, RP11-805F19.4, CDC123, VN1R93P, RP11-1057N3.2, BRDTP1, KCNJ1, TGM4, EIF4A2P5, FAM197Y2, RP11-12M9.4, OR4C14P, MTCO2P23, MRPL3P1, IBA57,
NDUFA12P1, DAO, RP11-368M16.7, RP11-62H7.3, RPL7P16, PSPH, DCP1B, HSP90AA6P, RPAP2, HMGB3P26, RP11-667M19.1, OR9H1, GJD3, RP11-122L4.2, DUXAP3, STSP1, PPP1R26P4, OR5AQ1P, NRGN, FAM124B, TRAPPC3L, DMRTA2, RP11-490P13.2, PLPP5, OR6C75,
ZNF333, AC004813.1, EFL1P2, PSMA8, FSIP2, TMEM212, CLDN9, KCNMB3P1, BTF3P14, RP11-561G1.3, RP11-170L9.1, TCAP, KYNUP1, TRIM49C, PILRA, SRD5A1, RP11-146F11.3, ZBTB8B, SLC17A6, HOXD9, RP11-81A1.8, ZNF768, ASB10, MOSPD2, RPL5P5,
RP1-140K8.2, RPS7P5, KRT18P48, AC009299.4, FGF4, DIS3, CTAGE8, RNASE9, GDA, RBP4, BRCA1, SKP1P3, NDUFA5P3, CARS1P2, NIPA2, CLN5, FRG2IP, DUX4L32, GOLGA8G, SPECC1, HTRA4, TERF1P2, LINC02898, FOXRED2, RP11-101E3.5,
AC005094.2, TTC39CP1, AC062016.3, RP11-529O20.2, MTND2P32, ANKS6, MYO15A, GUCA1B, WIZP1, OTOL1, NDUFB4P12, FBXL18, ZDHHC11, EFHC1, TMEM45A, EEF2K, SPDYE1, PATE3, RP5-1046G13.2, RPL23AP62, RILPL1, R3HDM2P1, OR2G3, OR5AK3P, AC006028.11,
MAPRE1P1, AC131056.6, RP11-338L22.3, TTC34, RP11-147I11.1, LDLRAP1, RP11-347C12.12, AC019185.3, FBXO15, RP11-678G14.6, RAD23BP3, CYP26A1, ZNF736P1Y, KIR3DX1, GBP7, RP11-480G7.2, PSMC1P4, AC139085.2, RP4-583P15.14, RP11-216M21.9, AC129778.2, CYP46A1, KRT18P9, AP000563.2, MRPL35P1,
AC073264.6, APOBEC3D, POTEM, LGMNP1, SLC25A3P1, RP11-342F21.1, ZNF506, RP11-286N22.8, MIPOL1, LRP12, RP11-373N24.2, RP5-837O21.2, EEF1DP5, AC004854.5, RP11-64C12.9, RP1-199H16.6, OR4K2, ODF2L, RPSAP9, SLFN12L, TRIM69, MVP, MRPL3, ZNF101P1, AC008914.1
